Disease: Charcot-Marie-Tooth disease type 4H
Species: Xenopus tropicalis
Database: Alliance of Genome Resources disease annotations
Description: A Charcot-Marie-Tooth disease type 4 that has material basis in mutations in the gene encoding frabin (FGD4).
Identifier: DOID:0110192
Synonyms: Charcot-Marie-Tooth disease, autosomal recessive, type 4H; Charcot-Marie-Tooth disease, demyelinating, autosomal recessive, type 4H; Charcot-Marie-Tooth disease, demyelinating, type 4H; Charcot-Marie-Tooth neuropathy, type 4H; CMT4H; FGD4-RELATED CONDITION
Parent terms: is a Charcot-Marie-Tooth disease type 4; is a autosomal recessive disease
Evidence codes: IEA electronic annotation

Associated genes (4):
- fgd1 (FYVE, RhoGEF and PH domain containing 1): implicated via orthology, IEA based on exc-5 (Cel)
- fgd3 (FYVE, RhoGEF and PH domain containing 3): implicated via orthology, IEA based on exc-5 (Cel)
- fgd4 (FYVE, RhoGEF and PH domain containing 4): implicated via orthology, IEA based on FGD4 (Hsa), Fgd4 (Mmu), exc-5 (Cel)
- fgd6 (FYVE, RhoGEF and PH domain containing 6): implicated via orthology, IEA based on exc-5 (Cel)
